Usher syndrome type 1G
Mus musculus, Rat Genome Database disease ontology annotations

An Usher syndrome type 1 that has material basis in caused by homozygous or compound heterozygous mutation in the USH1G gene on chromosome 17q25.

Identifier: DOID:0110834
Synonyms: USH1G; Usher syndrome type IG
Parent terms: is a Usher syndrome type 1
Evidence codes: IAGP association of genotype and phenotype; ISO sequence orthology

Genes annotated directly (2):
- Pcdh15 (protocadherin 15): ISO from ClinVar PMID:12588794
- Ush1g (USH1 protein network component sans): IAGP from MouseDO; ISO from CTD; ISO from OMIM; 1 more
